TG(24:1(15Z)/20:1(11Z)/24:1(15Z))
Homo sapiens, Harmonizome dataset HMDB Metabolites of Enzymes

Link: http://www.hmdb.ca/metabolites/HMDB52093
Set type: metabolite
Association: protein-metabolite associations by manual literature curation
Measurement: association by literature curation

Genes (34):
- MOGAT1 (monoacylglycerol O-acyltransferase 1)
- LIPC (lipase C, hepatic type)
- DGAT2 (diacylglycerol O-acyltransferase 2)
- PNLIPRP1 (pancreatic lipase related protein 1)
- P4HB (prolyl 4-hydroxylase subunit beta)
- CES1 (carboxylesterase 1)
- SLC27A1 (solute carrier family 27 member 1)
- LIPE (lipase E, hormone sensitive type)
- MOGAT3 (monoacylglycerol O-acyltransferase 3)
- APOE (apolipoprotein E)
- PNLIP (pancreatic lipase)
- CPT1B (carnitine palmitoyltransferase 1B)
- CPT1A (carnitine palmitoyltransferase 1A)
- LIPG (lipase G, endothelial type)
- CETP (cholesteryl ester transfer protein)
- PNPLA3 (patatin like domain 3, 1-acylglycerol-3-phosphate O-acyltransferase)
- PNPLA4 (patatin like domain 4, phospholipase and triacylglycerol lipase)
- MTTP (microsomal triglyceride transfer protein)
- APOA5 (apolipoprotein A5)
- LIPA (lipase A, lysosomal acid type)
- APOA1 (apolipoprotein A1)
- MOGAT2 (monoacylglycerol O-acyltransferase 2)
- APOC3 (apolipoprotein C3)
- LPL (lipoprotein lipase)
- LIPF (lipase F, gastric type)
- PNLIPRP2 (pancreatic lipase related protein 2 (gene/pseudogene))
- DGAT1 (diacylglycerol O-acyltransferase 1)
- MGLL (monoglyceride lipase)
- CD36 (CD36 molecule (CD36 blood group))
- CEL (carboxyl ester lipase)
- APOA4 (apolipoprotein A4)
- CPT2 (carnitine palmitoyltransferase 2)
- PLB1 (phospholipase B1)
- APOB (apolipoprotein B)
